# asthma

Organism: Homo sapiens
Source: DISEASES (Jensen lab), experiments channel; confidence from 1 to 5

A bronchial disease that is characterized by chronic inflammation and narrowing of the airways, which is caused by a combination of environmental and genetic factors. The disease has symptom recurring periods of wheezing (a whistling sound while breathing), has symptom chest tightness, has symptom shortness of breath, has symptom mucus production and has symptom coughing.

Genes annotated directly: confidence 1, TIGA (76):
ADAD1, ATP6V1G3, BEST1, BLTP1, BRD10, BTG4, CAPSL, CCR4, CD247, CDK2, CEBPA, COG6, CREG1, CRTAP, DAGLA, EMSY, ERBB3, ESYT1, FTH1, GATA3, GLB1, GNPDA1, HLA-DQA2, HLA-DQB2, HOATZ,
IKZF4, IL15RA, IL18RAP, IL1R1, IL2, IL21R, IL2RA, IL4R, IL7R, IQCH, LAYN, LRP3, LRRC32, MUC5AC, MUC5B, MUC6, MYL6B, NDFIP1, NSMCE1, PA2G4, PFKFB3, PHB1, PMEL, POU2F1, PPP2R1B,
PTPRC, RAB3IL1, RAB5B, RANBP6, RBM17, RORA, RPAP3, RPL41, RPS26, RUNX1, SIK2, SLC25A46, SLC7A10, SPEF2, SPRY4, SUOX, TAF3, TFRC, TM9SF2, TMPPE, UBAC2, UGT3A1, WDR88, ZBTB10, ZC3H10,
ZNF652

Genes annotated directly: confidence 2, TIGA (43):
- AAGAB (alpha and gamma adaptin binding protein)
- ACKR5 (atypical chemokine receptor 5)
- ATG4B (autophagy related 4B cysteine peptidase)
- BACH2 (BACH transcriptional regulator 2)
- CLEC16A (C-type lectin domain containing 16A)
- D2HGDH (D-2-hydroxyglutarate dehydrogenase)
- DTYMK (deoxythymidylate kinase)
- ENDOU (endonuclease, poly(U) specific)
- FADS1 (fatty acid desaturase 1)
- FADS2 (fatty acid desaturase 2)
- FADS3 (fatty acid desaturase 3)
- FEN1 (flap structure-specific endonuclease 1)
- GAL3ST2 (galactose-3-O-sulfotransferase 2)
- HDAC7 (histone deacetylase 7)
- HLA-B (major histocompatibility complex, class I, B)
- HLA-C (major histocompatibility complex, class I, C)
- HLA-DQA1 (major histocompatibility complex, class II, DQ alpha 1)
- HLA-DRB1 (major histocompatibility complex, class II, DR beta 1)
- IL18R1 (interleukin 18 receptor 1)
- IL33 (interleukin 33)
- IL33R (interleukin 33 receptor)
- IL36R (interleukin 36 receptor)
- IL5 (interleukin 5)
- ING5 (inhibitor of growth family member 5)
- IRF1 (interferon regulatory factor 1)
- LRP1 (LDL receptor related protein 1)
- MYO1A (myosin IA)
- MYRF (myelin regulatory factor)
- NAB2 (NGFI-A binding protein 2)
- NEMP1 (nuclear envelope integral membrane protein 1)
- NEU4 (neuraminidase 4)
- PDCD1 (programmed cell death 1)
- RAPGEF3 (Rap guanine nucleotide exchange factor 3)
- SLC22A4 (solute carrier family 22 member 4)
- SLC22A5 (solute carrier family 22 member 5)
- SLC48A1 (solute carrier family 48 member 1)
- SMAD3 (SMAD family member 3)
- STAT6 (signal transducer and activator of transcription 6)
- TAC3 (tachykinin precursor 3)
- TMEM258 (transmembrane protein 258)
- TSLP (thymic stromal lymphopoietin)
- WDR36 (WD repeat domain 36)
- ZBTB39 (zinc finger and BTB domain containing 39)

Identifier: DOID:2841
Synonyms: AS1; asthmas; bronchial asthma
Parent terms: is a respiratory allergy; is a bronchial disease; is a obstructive lung disease
